Organism: Homo sapiens
Source: Gene Ontology annotations
Aspect: molecular function
Evidence codes: IBA biological aspect of ancestor; IDA direct assay; IEA electronic annotation; IPI physical interaction; TAS traceable author statement

Genes annotated directly (2):
- LIF (LIF interleukin 6 family cytokine): enables, IDA PMID:7957045; IPI with IL6ST PMID:8999038; IEA; IBA
- CTF1 (cardiotrophin 1): enables, TAS PMID:8833032

GO term: leukemia inhibitory factor receptor binding
Binding to an leukemia inhibitory factor receptor.
Identifier: GO:0005146
Parent terms: is a cytokine receptor binding
